Gene group: RAS type GTPase family (RAS)
Species: Homo sapiens
Database: HGNC gene groups
Description: The RAS family is a subset of the RAS small GTPase superfamily. The family includes the proto-oncogenes HRAS, NRAS and KRAS.
Identifier: HGNC group 389
Parent terms: subgroup of Ras small GTPase superfamily
Child terms with annotated genes: RGK type GTPase family (4)

Members (31):
RAP1A, HRAS, RRAS, RALA, RHEBL1, RIT2, MRAS, RALB, RAP2A, NRAS, RASL12, RHEB, RASL10A, RAP1B, NKIRAS2, RASL10B, KRAS, RIT1, RASD2, ERAS, DIRAS2, RAP2B, RASL11B, RASL11A, DIRAS3,
RERG, RRAS2, DIRAS1, NKIRAS1, RAP2C, RERGL

Further genes annotated to more specific terms (4):
GEM, REM1, REM2, RRAD
